# porphyrin-containing compound biosynthetic process

Organism: Xenopus laevis
Source: Gene Ontology annotations
Aspect: biological process
Evidence codes: IEA electronic annotation

The chemical reactions and pathways resulting in the formation of any member of a large group of derivatives or analogs of porphyrin. Porphyrin consists of a ring of four pyrrole nuclei linked each to the next at their alpha positions through a methine group.

Genes annotated directly: acts upstream of or within, IEA (7):
hmbs.2.S, hmbs.L, ppox.L, rsad1.L, urod.L, urod.S, uros.S

Further genes annotated to more specific terms (8):
- fech.L (ferrochelatase L homeolog)
- flvcr1.S (FLVCR choline and heme transporter 1 S homeolog)
- flvcr1.L (FLVCR choline and heme transporter 1 L homeolog)
- uros.L (uroporphyrinogen III synthase L homeolog)
- cox10.L (cytochrome c oxidase assembly factor heme A:farnesyltransferase COX10 L homeolog)
- cox15.S (cytochrome c oxidase assembly homolog COX15 S homeolog)
- fech.S (ferrochelatase S homeolog)
- cox10.S (cytochrome c oxidase assembly factor heme A:farnesyltransferase COX10 S homeolog)

Identifier: GO:0006779
Parent terms: is a porphyrin-containing compound metabolic process; is a tetrapyrrole biosynthetic process
Child terms with annotated genes: uroporphyrinogen III biosynthetic process (2); heme biosynthetic process (10)
